acquired angioedema
Drosophila melanogaster, Alliance of Genome Resources disease annotations

An angioedema that is characterized by an acquired deficiency of (C1-INH) caused by either consumption or inactivation.

Identifier: DOID:0080941
Synonyms: AEACEI; angioedema induced by ACE inhibitors
Parent terms: is a angioedema
Evidence codes: IEA electronic annotation

Associated genes (1):
- CG6225 (uncharacterized protein): implicated via orthology, IEA based on XPNPEP2 (Hsa)
